Organism: Mus musculus
Source: Gene Ontology annotations
Aspect: cellular component
Evidence codes: IEA electronic annotation; ISO sequence orthology

Genes annotated directly (1):
- Acly: part of, IEA; ISO

GO term: ATP-dependent citrate lyase complex
A protein complex that catalyzes the cleavage of citrate into oxaloacetate and acetyl-CoA.
Identifier: GO:0140615
Parent terms: is a transferase complex
